Transcription factor: Nfix (nuclear factor I/X)
Species: Mus musculus
Database: TransmiR v3, ChIP-seq

Level 1: binding at a predicted promoter (31):
mmu-mir-101c, mmu-mir-1190, mmu-mir-1192, mmu-mir-1193, mmu-mir-1197, mmu-mir-139, mmu-mir-1933, mmu-mir-1936, mmu-mir-204, mmu-mir-299b, mmu-mir-3067, mmu-mir-323, mmu-mir-329, mmu-mir-380, mmu-mir-494, mmu-mir-5110, mmu-mir-5133, mmu-mir-543, mmu-mir-6236, mmu-mir-6370, mmu-mir-6386, mmu-mir-666, mmu-mir-679, mmu-mir-6913, mmu-mir-6921,
mmu-mir-6922, mmu-mir-7020, mmu-mir-758, mmu-mir-7650, mmu-mir-7655, mmu-mir-8109

Level 2: binding at a promoter supported by high-throughput data (12):
mmu-mir-322 mmu-mir-350 mmu-mir-351 mmu-mir-450a-1 mmu-mir-450a-2 mmu-mir-450b mmu-mir-503 mmu-mir-542 mmu-mir-6903 mmu-mir-6968 mmu-mir-7652 mmu-mir-7653
